microRNA set: regulation of prostaglandin catabolic process (GO:1905828)
Species: Homo sapiens
Database: miEAA, GO Annotations indirect mature

microRNAs (7):
hsa-miR-21-3p, hsa-miR-21-5p, hsa-miR-4289, hsa-miR-4742-3p, hsa-miR-486-5p, hsa-miR-587, hsa-miR-664a-3p
